Structure: dorsal root ganglion (part 2 of 8)
Species: Mus musculus
Database: Alliance of Genome Resources curated wild-type expression
Identifier: EMAPA:16668
Parent terms: is a spinal ganglion
Child terms with annotated genes: tail dorsal root ganglion (70); cervical dorsal root ganglion (7); thoracic dorsal root ganglion (14); lumbar dorsal root ganglion (42); sacral dorsal root ganglion (1)
Aspect: anatomical structure

Genes expressed here, continued:
- Ca3: (TS22, RNA in situ) PMID:17626619; (TS22, RNA in situ) PMID:14681479
- Cab39: (TS23, RNA in situ) PMID:21267068
- Cacna1a (calcium channel, voltage-dependent, P/Q type, alpha 1A subunit): (TS23, RNA in situ) PMID:21267068
- Cacna1e: (TS23, RNA in situ) PMID:21267068
- Cacna1h: (TS20, RNA in situ) PMID:19026994; (TS17, RNA in situ) PMID:19026994; 1 more
- Cacna2d1: (TS23, RNA in situ) PMID:21267068
- Cacna2d2: (TS28, western) PMID:27720483; (TS25, western) PMID:27720483; 6 more
- Cacnb1: (TS23, RNA in situ) PMID:21267068
- Cacnb3: (TS23, RNA in situ) PMID:21267068
- Cacng4 (calcium channel, voltage-dependent, gamma subunit 4): (TS23, RNA in situ) PMID:21267068
- Cacng5: (TS23, RNA in situ) PMID:21267068
- Cacybp: (TS23, RNA in situ) PMID:21267068
- Cadm1: (TS20, immunohistochemistry) PMID:15862624; (TS19, RNA in situ) PMID:11711859; 4 more
- Cadm3: (TS23, RNA in situ) PMID:21267068
- Cadm4: (TS28, RNA in situ) PMID:25826454; (TS27, RNA in situ) PMID:25826454; 1 more
- Cadps: (TS28, immunohistochemistry) PMID:16506193; (TS24, immunohistochemistry) PMID:16506193; 1 more
- Cadps2: (TS28, immunohistochemistry) PMID:16506193; (TS24, immunohistochemistry) PMID:16506193
- Calb1: (TS22, RNA in situ) PMID:17953485; (TS22, RNA in situ) PMID:14681479; 1 more
- Calb2 (calbindin 2): (TS21, immunohistochemistry) PMID:15253936; (TS28, immunohistochemistry) PMID:16493690
- Calca: (TS28, RNA in situ) PMID:25369838; (TS28, RT-PCR) PMID:39349721; 20 more
- Calcb: (TS22, RNA in situ) PMID:14681479
- Calcrl: (TS25, immunohistochemistry) PMID:26892431
- Calm1: (TS22, RNA in situ) PMID:14681479
- Calm2: (TS22, RNA in situ) PMID:14681479
- Calm3: (TS22, RNA in situ) PMID:14681479
- Camk1g: (TS23, RNA in situ) PMID:21267068
- Camk2a: (TS23, RNA in situ) PMID:21267068
- Camk2b: (TS23, RNA in situ) PMID:21267068
- Camk2g: (TS22, RNA in situ) PMID:14681479; (TS23, RNA in situ) PMID:21267068
- Camkk2: (TS23, RNA in situ) PMID:21267068
- Caml: (TS23, RNA in situ) PMID:21267068
- Camsap2: (TS23, RNA in situ) PMID:21267068
- Cant1: (TS22, RNA in situ) PMID:14681479
- Capn10: (TS23, RNA in situ) PMID:21267068
- Capn5: (TS22, RNA in situ) PMID:10559499; (TS24, RNA in situ) PMID:10559499; 1 more
- Capza2: (TS23, RNA in situ) PMID:21267068
- Carhsp1: (TS19, RNA in situ) PMID:20059953; (TS17, RNA in situ) PMID:20059953
- Carmil3 (capping protein regulator and myosin 1 linker 3): (TS23, RNA in situ) PMID:21267068
- Carns1: (TS23, RNA in situ) PMID:21267068; (TS22, RNA in situ) PMID:14681479
- Cars1 (cysteinyl-tRNA synthetase 1): (TS22, RNA in situ) PMID:14681479
- Cask: (TS22, RNA in situ) PMID:14681479
- Caskin1: (TS23, RNA in situ) PMID:21267068
- Casp3: (TS19, RNA in situ) PMID:9804900; (TS21, immunohistochemistry) PMID:21068328; 24 more
- Casp9: (TS19, immunohistochemistry) PMID:10960682
- Casz1: (TS17, RNA in situ) PMID:12351199; (TS15, RNA in situ) PMID:12351199; 2 more
- Cat (catalase): (TS22, RNA in situ) PMID:14681479
- Cavin2: (TS20, RNA in situ) PMID:19243017
- Cbarp: (TS23, RNA in situ) PMID:21267068
- Cbfb: (TS17, RNA in situ) PMID:20059953; (TS22, RNA in situ) PMID:14681479; 2 more
- Cbln2: (TS23, RNA in situ) PMID:21267068
- Cbr1: (TS17, RNA in situ) PMID:12466854; (TS22, RNA in situ) PMID:14681479; 1 more
- Cbr3: (TS17, RNA in situ) PMID:12466854; (TS22, RNA in situ) PMID:12466854
- Cbs (cystathionine beta-synthase): (TS17, RNA in situ) PMID:12466854
- Cbx1: (TS22, RNA in situ) PMID:14681479
- Cbx5: (TS22, RNA in situ) PMID:14681479
- Ccdc148: (TS23, RNA in situ) PMID:21267068
- Ccdc184: (TS23, RNA in situ) PMID:21267068
- Ccdc188: (TS23, RNA in situ) PMID:21267068
- Ccdc28b (coiled coil domain containing 28B): (TS23, RNA in situ) PMID:21267068
- Ccdc60: (TS23, RNA in situ) PMID:21267068
- Ccdc66: (TS23, RNA in situ) PMID:21267068
- Ccdc85a: (TS23, RNA in situ) PMID:21267068
- Ccdc88a: (TS17, RNA in situ) PMID:15882442; (TS19, RNA in situ) PMID:15882442
- Ccdc92: (TS23, RNA in situ) PMID:21267068
- Ccer1: (TS23, RNA in situ) PMID:21267068
- Cck (cholecystokinin): (TS22, RNA in situ) PMID:14681479; (TS22, RNA in situ) PMID:17953485
- Ccl2 (C-C motif chemokine ligand 2): (TS23, RNA in situ) PMID:21267068
- Ccm2 (cerebral cavernous malformation 2): (TS22, RNA in situ) PMID:16455310
- Ccn2: (TS22, immunohistochemistry) PMID:10595311
- Ccna2: (TS22, RNA in situ) PMID:14681479
- Ccnd1: (TS22, RNA in situ) PMID:15226823
- Ccnd2: (TS22, RNA in situ) PMID:14681479
- Ccndbp1: (TS20, RNA in situ) PMID:17256742
- Ccnl2: (TS22, RNA in situ) PMID:14681479
- Ccpg1: (TS23, RNA in situ) PMID:21267068
- Ccser2: (TS23, RNA in situ) PMID:21267068
- Cct8 (chaperonin containing TCP1 subunit 8): (TS22, RNA in situ) PMID:12466854; (TS17, RNA in situ) PMID:12466854
- Cd200 (CD200 molecule): (TS23, RNA in situ) PMID:21267068
- Cd200r2 (Cd200 receptor 2): (TS23, RNA in situ) PMID:21267068
- Cd2ap: (TS23, immunohistochemistry) PMID:18177421; (TS25, immunohistochemistry) PMID:18177421; 2 more
- Cd38: (TS22, RNA in situ) PMID:14681479
- Cd40: (TS18, RT-PCR) PMID:31488565; (TS20, RT-PCR) PMID:31488565; 2 more
- Cd40lg: (TS18, RT-PCR) PMID:31488565; (TS21, RT-PCR) PMID:31488565; 1 more
- Cd47: (TS23, RNA in situ) PMID:21267068
- Cd59a: (TS23, RNA in situ) PMID:21267068
- Cd81: (TS22, RNA in situ) PMID:14681479
- Cd83: (TS23, RNA in situ) PMID:25826454
- Cd96: (TS23, RNA in situ) PMID:21267068
- Cd99l2: (TS23, RNA in situ) PMID:21267068; (TS20, RNA in situ) PMID:12706889
- Cda: (TS22, RNA in situ) PMID:14681479
- Cdc7: (TS23, RNA in situ) PMID:21267068
- Cdca4: (TS17, RNA in situ) PMID:16546331; (TS19, RNA in situ) PMID:16546331
- Cdca7 (cell division cycle associated 7): (TS22, RNA in situ) PMID:14681479
- Cdh1: (TS22, RNA in situ) PMID:14681479; (TS23, RNA in situ) PMID:21267068
- Cdh10: (TS22, RNA in situ) PMID:14681479
- Cdh11: (TS24, RNA in situ) PMID:9675053; (TS22, RNA in situ) PMID:14681479; 2 more
- Cdh13: (TS22, RNA in situ) PMID:14681479; (TS22, RNA in situ) PMID:17953485; 1 more
- Cdh19: (TS22, RNA in situ) PMID:14681479; (TS19, RNA in situ) PMID:34425092; 1 more
- Cdh2: (TS20, RNA in situ) PMID:8404540; (TS22, immunohistochemistry) PMID:18239929; 4 more
- Cdh3: (TS22, RNA in situ) PMID:14681479
- Cdh4: (TS22, RNA in situ) PMID:14681479
- Cdh5 (cadherin 5): (TS22, RNA in situ) PMID:14681479
- Cdh6: (TS17, RNA in situ) PMID:11731238; (TS20, RNA in situ) PMID:9675053; 1 more
- Cdh8: (TS22, RNA in situ) PMID:14681479; (TS22, RNA in situ) PMID:17953485; 1 more
- Cdhr1: (TS23, RNA in situ) PMID:21267068
- Cdipt (CDP-diacylglycerol--inositol 3-phosphatidyltransferase): (TS23, RNA in situ) PMID:21267068; (TS22, RNA in situ) PMID:14681479
- Cdk1: (TS22, RNA in situ) PMID:14681479
- Cdk14 (cyclin dependent kinase 14): (TS22, RNA in situ) PMID:9547506; (TS22, RNA in situ) PMID:14681479; 1 more
- Cdk16: (TS23, RNA in situ) PMID:21267068
- Cdk4: (TS22, RNA in situ) PMID:14681479
- Cdk5: (TS22, immunohistochemistry) PMID:9438340; (TS23, RNA in situ) PMID:8090221; 3 more
- Cdk5r1 (cyclin dependent kinase 5, regulatory subunit 1): (TS22, RNA in situ) PMID:14681479
- Cdk5r2 (cyclin dependent kinase 5, regulatory subunit 2): (TS23, RNA in situ) PMID:21267068
- Cdkn1a: (TS22, RNA in situ) PMID:14681479
- Cdkn1b: (TS19, immunohistochemistry) PMID:9438383; (TS19, immunohistochemistry) PMID:11218061; 2 more
- Cdkn1c: (TS19, immunohistochemistry) PMID:11218061; (TS21, immunohistochemistry) PMID:11218061; 3 more
- Cdkn2a: (TS23, RNA in situ) PMID:21267068
- Cdkn2d: (TS23, RNA in situ) PMID:21267068
- Cdo1: (TS22, RNA in situ) PMID:14681479
- Cdr1os: (TS23, RNA in situ) PMID:21267068
- Cds1 (CDP-diacylglycerol synthase 1): (TS22, RNA in situ) PMID:14681479; (TS23, RNA in situ) PMID:21267068
- Cds2: (TS25, RNA in situ) PMID:9889000; (TS20, RNA in situ) PMID:9889000
- Cdt1: (TS21, RT-PCR) PMID:21425081
- Celf1: (TS19, RNA in situ) PMID:23468433; (TS22, RNA in situ) PMID:23468433
- Celf2: (TS19, RNA in situ) PMID:23468433; (TS22, RNA in situ) PMID:23468433
- Celf3: (TS23, RNA in situ) PMID:21267068
- Celf4: (TS23, RNA in situ) PMID:21267068
- Celsr1: (TS21, RNA in situ) PMID:11677057; (TS16, RNA in situ) PMID:11850187
- Celsr2: (TS20, RNA in situ) PMID:11850187; (TS20, RNA in situ) PMID:11677057; 1 more
- Celsr3: (TS21, RNA in situ) PMID:11677057; (TS23, RNA in situ) PMID:21267068; 3 more
- Cemip: (TS23, RNA in situ) PMID:21267068
- Cemip2: (TS22, RNA in situ) PMID:17953485; (TS22, RNA in situ) PMID:14681479
- Cend1: (TS20, immunohistochemistry) PMID:16949349; (TS23, RNA in situ) PMID:21267068
- Cep120: (TS23, RNA in situ) PMID:21267068
- Cep83: (TS23, RNA in situ) PMID:21267068
- Cept1: (TS22, RNA in situ) PMID:14681479
- Cer1: (TS22, RNA in situ) PMID:17953485; (TS22, RNA in situ) PMID:14681479
- Cerk: (TS23, RNA in situ) PMID:21267068; (TS22, RNA in situ) PMID:14681479
- Cers4: (TS23, RNA in situ) PMID:21267068
- Cert1: (TS22, RNA in situ) PMID:14681479
- Ces2g: (TS23, RNA in situ) PMID:21267068; (TS22, RNA in situ) PMID:14681479
- Cetn3 (centrin 3): (TS23, RNA in situ) PMID:21267068
- Cfap298: (TS17, RNA in situ) PMID:12466854; (TS22, RNA in situ) PMID:12466854
- Cfap410: (TS22, RNA in situ) PMID:14681479; (TS22, RNA in situ) PMID:12466854; 1 more
- Cfap90: (TS23, RNA in situ) PMID:21267068
- Cgref1: (TS23, RNA in situ) PMID:21267068
- Chaf1b: (TS17, RNA in situ) PMID:12466854; (TS22, RNA in situ) PMID:12466854; 1 more
- Chd2: (TS22, RNA in situ) PMID:14681479
- Chd4: (TS21, RNA in situ) PMID:15618518
- Chd5: (TS17, immunohistochemistry) PMID:24120991; (TS23, RNA in situ) PMID:21267068
- Chd7 (chromodomain helicase DNA binding protein 7): (TS20, RNA in situ) PMID:16207732; (TS20, RNA in situ) PMID:30277262; 1 more
- Chd8: (TS20, RNA in situ) PMID:30277262
- Chdh: (TS23, RNA in situ) PMID:21267068; (TS22, RNA in situ) PMID:14681479
- Chek1: (TS21, RT-PCR) PMID:21425081
- Chga: (TS23, RNA in situ) PMID:21267068
- Chkb: (TS22, RNA in situ) PMID:14681479
- Chl1: (TS27, RNA in situ) PMID:25826454; (TS28, RNA in situ) PMID:25826454; 2 more
- Chml: (TS23, RNA in situ) PMID:21267068
- Chmp2a: (TS23, RNA in situ) PMID:21267068
- Chodl: (TS17, RNA in situ) PMID:12466854; (TS22, RNA in situ) PMID:14681479
- Chrd: (TS22, RNA in situ) PMID:14681479
- Chrdl1: (TS15, RNA in situ) PMID:11118896; (TS16, RNA in situ) PMID:11118896; 1 more
- Chrm2: (TS23, RNA in situ) PMID:21267068
- Chrm3: (TS22, RNA in situ) PMID:14681479
- Chrm4: (TS22, RNA in situ) PMID:14681479
- Chrna4: (TS22, RNA in situ) PMID:17953485; (TS22, RNA in situ) PMID:14681479
- Chrnb2 (cholinergic receptor nicotinic beta 2 subunit): (TS22, RNA in situ) PMID:14681479
- Chrnb3: (TS24, RNA in situ) PMID:15226823
- Chst1: (TS22, RNA in situ) PMID:14681479
- Chst15: (TS22, RNA in situ) PMID:14681479; (TS23, RNA in situ) PMID:21267068
- Chst2: (TS22, RNA in situ) PMID:14681479
- Chst4: (TS22, RNA in situ) PMID:14681479
- Chst8: (TS23, RNA in situ) PMID:21267068
- Chtop: (TS24, immunohistochemistry) PMID:19858291
- Churc1: (TS23, RNA in situ) PMID:21267068
- Ciao1: (TS21, RNA in situ) PMID:15618518
- Ciapin1: (TS23, RNA in situ) PMID:21267068
- Cic: (TS21, RNA in situ) PMID:15618518; (TS27, RNA in situ) PMID:15618518
- Cideb: (TS23, RNA in situ) PMID:21267068
- Cinp: (TS23, RNA in situ) PMID:21267068
- Cisd1: (TS23, RNA in situ) PMID:21267068
- Cish: (TS28, northern) PMID:10867663
- Cited2: (TS27, RNA in situ) PMID:15618518; (TS21, RNA in situ) PMID:15618518
- Cited4: (TS27, RNA in situ) PMID:15618518; (TS21, RNA in situ) PMID:15618518
- Ckap5: (TS23, RNA in situ) PMID:21267068
- Ckb: (TS22, RNA in situ) PMID:10417818; (TS22, RNA in situ) PMID:14681479; 1 more
- Ckm: (TS23, RNA in situ) PMID:21267068
- Ckmt1: (TS22, RNA in situ) PMID:14681479
- Clasp2: (TS23, RNA in situ) PMID:21267068
- Clcn3: (TS23, RNA in situ) PMID:21267068
- Clcn6: (TS23, RNA in situ) PMID:21267068
- Clcn7: (TS23, RNA in situ) PMID:21267068
- Cldn14: (TS22, RNA in situ) PMID:12466854
- Clec1b: (TS20, RNA in situ) PMID:19243017
- Clip2: (TS23, RNA in situ) PMID:21267068
- Clk3: (TS23, RNA in situ) PMID:21267068
- Cln8: (TS25, RNA in situ) PMID:15826318
- Clock: (TS22, RNA in situ) PMID:14681479
- Clspn: (TS21, RT-PCR) PMID:21425081
- Clstn1: (TS26, RNA in situ) PMID:11161476
- Cltb: (TS23, RNA in situ) PMID:21267068
- Clu: (TS24, RNA in situ) PMID:8354695; (TS22, RNA in situ) PMID:14681479; 1 more
- Cmas: (TS22, RNA in situ) PMID:14681479; (TS23, RNA in situ) PMID:21267068
- Cmpk1: (TS22, RNA in situ) PMID:14681479
- Cmpk2: (TS22, RNA in situ) PMID:14681479; (TS23, RNA in situ) PMID:21267068
- Cmtm5: (TS23, RNA in situ) PMID:21267068
- Cnih1: (TS22, RNA in situ) PMID:14681479
- Cnih2: (TS22, RNA in situ) PMID:14681479
- Cnih3 (cornichon family AMPA receptor auxiliary protein 3): (TS22, RNA in situ) PMID:14681479
- Cnot1: (TS22, RNA in situ) PMID:14681479
- Cnot6: (TS22, RNA in situ) PMID:14681479
- Cnot7: (TS23, RNA in situ) PMID:21267068
- Cnp: (TS22, RNA in situ) PMID:11091082
- Cnr1: (TS22, RNA in situ) PMID:14681479
- Cntf: (TS22, RNA in situ) PMID:17953485; (TS22, RNA in situ) PMID:14681479
- Cntn1: (TS23, RNA in situ) PMID:21267068; (TS22, RNA in situ) PMID:14681479; 1 more
- Cntn2: (TS21, immunohistochemistry) PMID:40580015; (TS21, immunohistochemistry) PMID:8089271; 10 more
- Cntn3 (contactin 3): (TS22, RNA in situ) PMID:14681479
- Cntn4: (TS23, RNA in situ) PMID:25826454
- Coa5: (TS23, RNA in situ) PMID:21267068
- Coasy: (TS22, RNA in situ) PMID:14681479
- Cobl: (TS23, knock-in reporter) PMID:14512015; (TS22, knock-in reporter) PMID:14512015; 1 more
- Col15a1: (TS26, immunohistochemistry) PMID:11827796; (TS21, immunohistochemistry) PMID:11827796
- Col16a1: (TS28, RNA in situ) PMID:20830809; (TS28, immunohistochemistry) PMID:20830809
- Col18a1: (TS22, RNA in situ) PMID:14681479
- Col28a1: (TS27, immunohistochemistry) PMID:20830809; (TS28, immunohistochemistry) PMID:20830809; 3 more
- Col4a1: (TS20, RNA in situ) PMID:8359228; (TS22, RNA in situ) PMID:14681479
- Col6a1: (TS22, RNA in situ) PMID:14681479; (TS17, RNA in situ) PMID:12466854
- Col6a2: (TS17, RNA in situ) PMID:12466854
- Comt: (TS22, RNA in situ) PMID:14681479; (TS23, RNA in situ) PMID:21267068
- Copg1: (TS22, RNA in situ) PMID:14681479
- Cops2: (TS22, RNA in situ) PMID:14681479
- Cops5: (TS27, RNA in situ) PMID:15618518; (TS21, RNA in situ) PMID:15183309; 4 more
- Cops6 (COP9 signalosome subunit 6): (TS27, RNA in situ) PMID:15618518
- Coq10a: (TS23, RNA in situ) PMID:21267068
- Coro1a: (TS28, RNA in situ) PMID:24270184; (TS23, RNA in situ) PMID:21267068
- Coro1b: (TS28, RNA in situ) PMID:24270184
- Coro1c: (TS28, RNA in situ) PMID:24270184
- Coro2a (coronin, actin binding protein 2A): (TS28, RNA in situ) PMID:24270184; (TS23, RNA in situ) PMID:21267068
- Coro2b: (TS28, RNA in situ) PMID:24270184
- Coro7: (TS28, RNA in situ) PMID:24270184; (TS23, RNA in situ) PMID:21267068
- Cox19 (cytochrome c oxidase assembly protein 19): (TS23, RNA in situ) PMID:21267068
- Cox4i1: (TS22, RNA in situ) PMID:14681479
- Cox4i2: (TS22, RNA in situ) PMID:14681479
- Cox5a (cytochrome c oxidase subunit 5A): (TS22, RNA in situ) PMID:14681479
- Cox6a1: (TS22, RNA in situ) PMID:14681479
- Cox6b1: (TS22, RNA in situ) PMID:14681479
- Cox6c: (TS22, RNA in situ) PMID:14681479
- Cox7a2: (TS22, RNA in situ) PMID:14681479
- Cox7a2l: (TS22, RNA in situ) PMID:14681479
- Cox7b: (TS22, RNA in situ) PMID:14681479
- Cox7c: (TS22, RNA in situ) PMID:14681479
- Cox8a: (TS22, RNA in situ) PMID:14681479
- Coxfa4: (TS22, RNA in situ) PMID:14681479; (TS23, RNA in situ) PMID:21267068
- Cpa6: (TS22, RNA in situ) PMID:15950771
- Cpd: (TS22, RNA in situ) PMID:14681479
- Cpe: (TS22, RNA in situ) PMID:14681479
- Cpeb4: (TS22, knock-in reporter) PMID:27381259; (TS19, knock-in reporter) PMID:27381259
- Cplx1 (complexin 1): (TS23, RNA in situ) PMID:21267068
- Cpne4: (TS23, RNA in situ) PMID:21267068
- Cpsf4: (TS23, RNA in situ) PMID:21267068
- Cpt1a: (TS23, RNA in situ) PMID:21267068; (TS22, RNA in situ) PMID:14681479
- Cpt1c: (TS23, RNA in situ) PMID:21267068; (TS22, RNA in situ) PMID:14681479
- Cpt2: (TS22, RNA in situ) PMID:14681479
- Cpxm1: (TS22, RNA in situ) PMID:14681479
- Cpz: (TS22, RNA in situ) PMID:14681479; (TS20, immunohistochemistry) PMID:11287206
- Crabp1: (TS16, immunohistochemistry) PMID:1966832; (TS22, RNA in situ) PMID:14681479
- Crabp2 (cellular retinoic acid binding protein II): (TS23, RNA in situ) PMID:21267068; (TS17, immunohistochemistry) PMID:7720575
- Cracd: (TS18, RNA in situ) PMID:31234534; (TS20, RNA in situ) PMID:31234534; 2 more
- Crat: (TS22, RNA in situ) PMID:14681479; (TS23, RNA in situ) PMID:21267068
- Crb1: (TS22, RNA in situ) PMID:14681479
- Crbn: (TS23, RNA in situ) PMID:21267068
- Creb1: (TS21, western) PMID:11988169
- Creb3: (TS21, RNA in situ) PMID:15618518; (TS23, RNA in situ) PMID:21267068; 1 more
- Crebbp: (TS22, immunohistochemistry) PMID:10610021; (TS20, immunohistochemistry) PMID:10610021
- Crebzf: (TS23, RNA in situ) PMID:21267068; (TS22, RNA in situ) PMID:14681479
- Creld1: (TS23, RNA in situ) PMID:21267068
- Crip2: (TS21, RNA in situ) PMID:12128222; (TS21, RNA in situ) PMID:15618518; 1 more
- Cript: (TS23, RNA in situ) PMID:21267068
- Crls1: (TS22, RNA in situ) PMID:14681479
- Crmp1: (TS23, RNA in situ) PMID:21267068
- Crocc2: (TS23, RNA in situ) PMID:21267068
- Crot: (TS22, RNA in situ) PMID:28335007
- Crtac1: (TS23, RNA in situ) PMID:21267068
- Crtc2: (TS19, RNA in situ) PMID:20059953; (TS22, RNA in situ) PMID:14681479
- Cry2: (TS22, RNA in situ) PMID:14681479
- Cryaa: (TS22, RNA in situ) PMID:12466854
- Cryzl1: (TS17, RNA in situ) PMID:12466854; (TS22, RNA in situ) PMID:14681479; 1 more
- Cs: (TS22, RNA in situ) PMID:14681479; (TS22, RNA in situ) PMID:17626619
- Csdc2: (TS23, RNA in situ) PMID:21267068
- Csgalnact1: (TS22, RNA in situ) PMID:14681479
- Csk: (TS18, RNA in situ) PMID:15979417
- Csl: (TS22, RNA in situ) PMID:17626619; (TS22, RNA in situ) PMID:14681479
- Csmd1: (TS23, RNA in situ) PMID:16547280
- Csmd2: (TS23, RNA in situ) PMID:21267068
- Csn1s2a: (TS23, RNA in situ) PMID:21267068
- Csnk1e: (TS22, RNA in situ) PMID:14681479
- Csnk2a1 (casein kinase 2, alpha 1 polypeptide): (TS22, RNA in situ) PMID:14681479
- Csnk2a2: (TS22, RNA in situ) PMID:14681479
- Cspp1: (TS23, RNA in situ) PMID:21267068
- Csrp1: (TS22, RNA in situ) PMID:14681479
- Cstb: (TS22, RNA in situ) PMID:12466854; (TS17, RNA in situ) PMID:12466854
- Cstf3: (TS23, RNA in situ) PMID:21267068
- Ctbp1: (TS19, RNA in situ) PMID:20059953
- Ctbp2: (TS17, RNA in situ) PMID:10567582; (TS20, knock-in reporter) PMID:12101226
- Ctcf: (TS27, RNA in situ) PMID:15618518; (TS21, RNA in situ) PMID:15618518
- Ctcfl: (TS23, RNA in situ) PMID:21267068; (TS22, RNA in situ) PMID:14681479
- Ctf1: (TS23, immunohistochemistry) PMID:8625793; (TS19, immunohistochemistry) PMID:8625793; 1 more
- Cthrc1: (TS20, immunohistochemistry) PMID:16678498
- Ctif: (TS23, RNA in situ) PMID:21267068
- Ctnna1: (TS22, RNA in situ) PMID:14681479; (TS23, immunohistochemistry) PMID:8174789
- Ctnna2: (TS23, RNA in situ) PMID:21267068; (TS20, RNA in situ) PMID:8174789; 3 more
- Ctnnal1: (TS27, knock-in reporter) PMID:32258033; (TS22, knock-in reporter) PMID:32258033
- Ctnnb1: (TS22, RNA in situ) PMID:14681479
- Ctnnd2: (TS23, RNA in situ) PMID:21267068; (TS20, RNA in situ) PMID:10753311
- Ctps1: (TS22, RNA in situ) PMID:14681479
- Ctps2: (TS22, RNA in situ) PMID:14681479
- Ctse: (TS23, RNA in situ) PMID:21267068
- Cttn (cortactin): (TS21, RNA in situ) PMID:15618518; (TS27, RNA in situ) PMID:15618518
- Ctxn1: (TS23, RNA in situ) PMID:21267068
- Cul2: (TS23, RNA in situ) PMID:21267068
- Cux1: (TS27, RNA in situ) PMID:15618518; (TS21, RNA in situ) PMID:15618518; 2 more
- Cux2: (TS19, RNA in situ) PMID:12971989; (TS21, RNA in situ) PMID:15618518; 2 more
- Cxadr: (TS22, RNA in situ) PMID:12466854; (TS17, RNA in situ) PMID:12466854
- Cxcl12: (TS22, RNA in situ) PMID:14681479
- Cxcr2: (TS19, immunohistochemistry) PMID:11444905
- Cxcr4: (TS17, RNA in situ) PMID:10479460; (TS20, RNA in situ) PMID:10479460
- Cxxc1 (CXXC finger protein 1): (TS27, RNA in situ) PMID:15618518; (TS21, RNA in situ) PMID:15618518
- Cxxc4: (TS23, RNA in situ) PMID:21267068
- Cyb561a3: (TS23, RNA in situ) PMID:21267068
- Cyb5r1 (cytochrome b5 reductase 1): (TS22, RNA in situ) PMID:14681479
- Cyb5r4: (TS23, RNA in situ) PMID:21267068
- Cyb5rl: (TS23, RNA in situ) PMID:21267068
- Cycs: (TS23, RNA in situ) PMID:21267068
- Cyfip2: (TS23, RNA in situ) PMID:21267068
- Cyp11a1: (TS26, immunohistochemistry) PMID:14576192
- Cyp17a1: (TS27, immunohistochemistry) PMID:7588260; (TS16, immunohistochemistry) PMID:7588260; 4 more
- Cyp2ab1: (TS23, RNA in situ) PMID:21267068
- Cyp2b19 (cytochrome P450, family 2, subfamily b, polypeptide 19): (TS22, RNA in situ) PMID:14681479
- Cyp2c29: (TS22, RNA in situ) PMID:14681479
- Cyp2c37 (cytochrome P450, family 2. subfamily c, polypeptide 37): (TS23, RNA in situ) PMID:21267068
- Cyp2j6: (TS22, RNA in situ) PMID:14681479; (TS23, RNA in situ) PMID:21267068
- Cyp3a11: (TS22, RNA in situ) PMID:14681479; (TS23, RNA in situ) PMID:21267068
- Cyp4f13: (TS22, RNA in situ) PMID:14681479
- Cyp4x1: (TS23, RNA in situ) PMID:21267068
- Cyp51 (cytochrome P450, family 51): (TS22, RNA in situ) PMID:14681479; (TS23, RNA in situ) PMID:21267068
- D030044L04Rik: (TS23, RNA in situ) PMID:21267068
- D130043K22Rik: (TS23, RNA in situ) PMID:21267068
- D130079A08Rik (RIKEN cDNA D130079A08 gene): (TS23, RNA in situ) PMID:21267068
- D16Ertd472e: (TS22, RNA in situ) PMID:14681479; (TS17, RNA in situ) PMID:12466854
- D430041D05Rik: (TS24, RNA in situ) PMID:10568747; (TS25, RNA in situ) PMID:10568747
- D630045J12Rik: (TS23, RNA in situ) PMID:21267068
- D930028M14Rik: (TS23, RNA in situ) PMID:21267068
- D930030O05Rik: (TS23, RNA in situ) PMID:21267068
- Daam1: (TS15, RNA in situ) PMID:15533824; (TS19, RNA in situ) PMID:15464228; 2 more
- Dab1: (TS22, RNA in situ) PMID:14681479; (TS17, immunohistochemistry) PMID:9009273
- Dach1: (TS19, RNA in situ) PMID:9651501; (TS23, RNA in situ) PMID:21267068; 5 more
- Dach2: (TS17, RNA in situ) PMID:11287190; (TS15, RNA in situ) PMID:11287190; 1 more
- Dact1: (TS20, knock-in reporter) PMID:24681206
- Dag1: (TS24, immunohistochemistry) PMID:15351499; (TS20, RNA in situ) PMID:8589441; 1 more
- Dalrd3: (TS23, RNA in situ) PMID:21267068
- Dars1: (TS22, RNA in situ) PMID:14681479
- Dazap1: (TS22, RNA in situ) PMID:14681479
- Dbt: (TS22, RNA in situ) PMID:14681479
- Dbx2: (TS21, RNA in situ) PMID:15618518
- Dcaf17: (TS23, RNA in situ) PMID:21267068
- Dclk1: (TS22, immunohistochemistry) PMID:11124993; (TS21, immunohistochemistry) PMID:18231966; 5 more
- Dclk2: (TS23, RNA in situ) PMID:21267068; (TS22, RNA in situ) PMID:14681479; 1 more
- Dcn: (TS22, RNA in situ) PMID:14681479; (TS24, RNA in situ) PMID:7961765
- Dcps: (TS23, RNA in situ) PMID:21267068
- Dctd (dCMP deaminase): (TS22, RNA in situ) PMID:14681479
- Dctn5: (TS23, RNA in situ) PMID:21267068
- Dcun1d4: (TS23, RNA in situ) PMID:21267068
- Dcx: (TS16, immunohistochemistry) PMID:18231966; (TS21, immunohistochemistry) PMID:18231966; 11 more
- Ddah2: (TS22, RNA in situ) PMID:14681479
- Ddhd1 (DDHD domain containing 1): (TS23, RNA in situ) PMID:21267068
- Ddit3 (DNA-damage inducible transcript 3): (TS27, RNA in situ) PMID:15618518
- Ddo: (TS22, RNA in situ) PMID:14681479
- Ddx3x: (TS22, RNA in situ) PMID:14681479
- Ddx5: (TS22, RNA in situ) PMID:14681479
- Degs1: (TS23, RNA in situ) PMID:21267068; (TS22, RNA in situ) PMID:14681479
- Dennd6b: (TS23, RNA in situ) PMID:21267068
- Dgat2: (TS22, RNA in situ) PMID:14681479
- Dgcr6 (DiGeorge syndrome critical region gene 6): (TS21, RNA in situ) PMID:9605865
- Dgka: (TS23, RNA in situ) PMID:21267068; (TS22, RNA in situ) PMID:14681479
- Dgkg: (TS22, RNA in situ) PMID:14681479
- Dgkh: (TS22, RNA in situ) PMID:14681479; (TS23, RNA in situ) PMID:21267068
- Dgkq: (TS20, immunohistochemistry) PMID:24079595; (TS19, immunohistochemistry) PMID:24079595
- Dgkz: (TS20, RNA in situ) PMID:9657393; (TS22, RNA in situ) PMID:14681479; 1 more
- Dhcr24: (TS22, RNA in situ) PMID:14681479; (TS23, RNA in situ) PMID:21267068
- Dhdh: (TS22, RNA in situ) PMID:14681479
- Dhfr: (TS22, RNA in situ) PMID:14681479
- Dhrs1: (TS23, RNA in situ) PMID:21267068
- Dhrs3: (TS22, RNA in situ) PMID:14681479
- Diablo: (TS23, RNA in situ) PMID:21267068
- Dicer1: (TS23, RNA in situ) PMID:21267068; (TS19, RNA in situ) PMID:16036130; 1 more
- Dip2a: (TS23, knock-in reporter) PMID:26605542; (TS17, knock-in reporter) PMID:25803037
- Dipk2a: (TS21, RNA in situ) PMID:18651652
- Diras1: (TS23, RNA in situ) PMID:21267068
- Dis3l2 (DIS3 like 3'-5' exoribonuclease 2): (TS23, RNA in situ) PMID:21267068
- Disp2: (TS23, RNA in situ) PMID:21267068
- Dixdc1: (TS19, RNA in situ) PMID:16378754; (TS25, RNA in situ) PMID:16378754; 2 more
- Dkk1: (TS23, RNA in situ) PMID:21267068
- Dkk4: (TS22, RNA in situ) PMID:14681479
- Dkkl1: (TS23, RNA in situ) PMID:10570958
- Dlat: (TS22, RNA in situ) PMID:14681479
- Dld: (TS22, RNA in situ) PMID:17626619; (TS22, RNA in situ) PMID:14681479
- Dlg1: (TS22, knock-in reporter) PMID:11238884
- Dlg2: (TS23, RNA in situ) PMID:21267068
- Dlg4 (discs large MAGUK scaffold protein 4): (TS23, RNA in situ) PMID:21267068
- Dlgap4 (DLG associated protein 4): (TS23, RNA in situ) PMID:21267068
- Dlk1: (TS22, RNA in situ) PMID:14681479
- Dll1: (TS22, RNA in situ) PMID:14681479; (TS17, RNA in situ) PMID:7671806
- Dll3: (TS15, RNA in situ) PMID:9272948
- Dlst: (TS22, RNA in situ) PMID:17626619; (TS22, RNA in situ) PMID:14681479
- Dlx1: (TS22, RNA in situ) PMID:14681479
- Dlx2: (TS22, RNA in situ) PMID:14681479
- Dlx3: (TS22, RNA in situ) PMID:14681479
- Dlx5: (TS27, RNA in situ) PMID:15618518; (TS22, RNA in situ) PMID:14681479; 1 more
- Dlx6: (TS22, RNA in situ) PMID:14681479; (TS21, RNA in situ) PMID:15618518
- Dmbx1: (TS21, RNA in situ) PMID:11914943; (TS27, RNA in situ) PMID:15618518
- Dmrta1 (doublesex and mab-3 related transcription factor like family A1): (TS21, RNA in situ) PMID:15618518
- Dmrta2: (TS22, RNA in situ) PMID:14681479
- Dmtn: (TS23, RNA in situ) PMID:21267068
- Dmxl2: (TS23, RNA in situ) PMID:21267068
- Dnajb2 (DnaJ heat shock protein family (Hsp40) member B2): (TS23, RNA in situ) PMID:21267068
- Dnajb5: (TS23, RNA in situ) PMID:21267068
- Dnajb6: (TS25, RNA in situ) PMID:10021343; (TS23, knock-in reporter) PMID:10021343
- Dnajb9: (TS22, RNA in situ) PMID:14681479
- Dnajc16: (TS22, RNA in situ) PMID:14681479
- Dnajc6: (TS23, RNA in situ) PMID:21267068
- Dnase2b: (TS23, RNA in situ) PMID:21267068
- Dner: (TS23, RNA in situ) PMID:21267068
- Dnmt3l: (TS22, RNA in situ) PMID:14681479
- Dock10: (TS23, RNA in situ) PMID:21267068
- Dock6 (dedicator of cytokinesis 6): (TS28, western) PMID:23462102; (TS21, immunohistochemistry) PMID:23462102; 1 more
- Dok4: (TS20, RT-PCR) PMID:27720483; (TS25, RT-PCR) PMID:27720483; 1 more
- Dok5 (docking protein 5): (TS20, RNA in situ) PMID:23954828; (TS26, RNA in situ) PMID:23954828; 3 more
- Dok6: (TS23, RNA in situ) PMID:21267068
- Dolpp1: (TS22, RNA in situ) PMID:14681479
- Donson (downstream neighbor of SON): (TS22, RNA in situ) PMID:12466854; (TS17, RNA in situ) PMID:12466854
- Dop1b: (TS17, RNA in situ) PMID:12466854; (TS22, RNA in situ) PMID:12466854
- Dpf1: (TS21, RNA in situ) PMID:15618518
- Dpf2: (TS21, RNA in situ) PMID:15618518; (TS22, RNA in situ) PMID:14681479
- Dpf3: (TS27, RNA in situ) PMID:15618518
- Dpm1 (dolichyl-phosphate mannosyltransferase subunit 1, catalytic): (TS22, RNA in situ) PMID:14681479
- Dpp6: (TS23, RNA in situ) PMID:21267068
- Dpp9: (TS27, immunohistochemistry) PMID:28887018; (TS27, RNA in situ) PMID:28887018
- Dpyd: (TS23, RNA in situ) PMID:21267068
- Dpysl2: (TS21, immunohistochemistry) PMID:19652227; (TS22, RNA in situ) PMID:14681479
- Dpysl3: (TS22, RNA in situ) PMID:14681479; (TS25, RNA in situ) PMID:10956643; 1 more
- Dpysl4: (TS22, RNA in situ) PMID:14681479
- Dpysl5 (dihydropyrimidinase-like 5): (TS25, RNA in situ) PMID:10956643
- Draxin: (TS17, knock-in reporter) PMID:27649978; (TS17, RNA in situ) PMID:27649978; 1 more
- Drc4 (dynein regulatory complex subunit 4): (TS23, RNA in situ) PMID:21267068
- Drd1: (TS22, RNA in situ) PMID:14681479
- Drd2: (TS22, RNA in situ) PMID:14681479
- Drd5: (TS23, RNA in situ) PMID:21267068
- Drg1: (TS22, RNA in situ) PMID:14681479; (TS23, RNA in situ) PMID:21267068
- Drgx (dorsal root ganglia homeobox): (TS28, western) PMID:28049756; (TS28, RT-PCR) PMID:19598127; 8 more
